Organism: Macaca mulatta
Source: Gene Ontology annotations
Aspect: molecular function
Evidence codes: IBA biological aspect of ancestor; IEA electronic annotation

Genes annotated directly (1):
- SLC18A3 (solute carrier family 18 member A3): enables, IBA; IEA

GO term: acetylcholine:proton antiporter activity
Enables the transfer of a solute or solutes from one side of a membrane to the other according to the reaction: H+(out) + acetylcholine(in) = H+(in) + acetylcholine(out).
Identifier: GO:0005278
Synonyms: acetylcholine:hydrogen antiporter activity
Parent terms: is a acetylcholine transmembrane transporter activity; is a proton transmembrane transporter activity; is a antiporter activity
